# PMC2683871__F6

Organism: Homo sapiens
Source: Harmonizome dataset PFOCR Pathway Figure Associations 2024
Set type: pathway
Association: protein-pathway associations extracted from figures in published literature
Measurement: association by literature curation

p53-regulated pathway analysis using the Ingenuity Pathway Knowledge Base (IPKB) (Pathway Figure Optical Character Recognition, )

Genes (32):
AK1 CCNE2 CCNH CD82 CDC14A CSTF1 CYFIP2 DDIT4 E2F1 ESR1 HMGN2 JMY KLF6 MMP3 NFKB1 NFKB2 NR3C1 PEG3 PERP PHLDA1 PLK2 S100A4 SERPINE1 SESN1 SON
SUB1 TANK THBD TP53 TP53INP1 TSG101 ZNF148

Study: PMC2683871
Link: https://pfocr.wikipathways.org/figures/PMC2683871__F6.html
